Organism: Mus musculus
Source: miEAA, miRWalk GO mature

microRNAs (7):
mmu-miR-324-3p, mmu-miR-181a-5p, mmu-miR-136-5p, mmu-miR-15a-5p, mmu-miR-9-5p, mmu-miR-7b-5p, mmu-miR-223-3p

microRNA set: GO0080182 histone h3 k4 trimethylation
